Organism: Mus musculus
Source: Gene Ontology annotations
Aspect: biological process
Evidence codes: IEA electronic annotation; ISO sequence orthology; ISS sequence or structural similarity

Genes annotated directly (3):
- Cacna1c (calcium channel, voltage-dependent, L type, alpha 1C subunit): involved in, ISS; ISO
- Cacnb2 (calcium channel, voltage-dependent, beta 2 subunit): involved in, ISS; IEA; ISO
- Scn5a (sodium channel, voltage-gated, type V, alpha): involved in, IEA; ISO

GO term: membrane depolarization during atrial cardiac muscle cell action potential
The process in which atrial cardiac muscle cell membrane potential changes in the depolarizing direction from the negative resting potential towards the positive membrane potential that will be the peak of the action potential.
Identifier: GO:0098912
Parent terms: is a membrane depolarization during cardiac muscle cell action potential; part of atrial cardiac muscle cell action potential
